Organism: Homo sapiens
Source: miEAA, NPInter precursor

microRNAs (1):
hsa-mir-181d

microRNA set: AC005224.2
